ZNF335 (zinc finger protein 335)
Homo sapiens, ChEA3 tissue library, urinary

Content: genes co-expressed with the factor in samples of this tissue

Co-expressed genes (300):
ATP13A1, SBNO2, CLASRP, MAPK8IP3, RTEL1-TNFRSF6B, TYK2, SYMPK, AKAP8, ZFPM1, SNAPC4, GMEB2, CC2D1A, SGSM3, ASXL1, UCKL1, ATG2A, LEMD2, CIC, NCKAP5L, ACAP3, PCNX3, SIN3B, RNF31, RTEL1, HDAC10,
ZNF653, ZNF692, CSNK1G2, PHRF1, C1orf159, E4F1, ZBTB17, XAB2, GIGYF1, FAM193B, OSBPL7, TMEM259, LRCH4, REXO1, NPHP4, TNK2, CDAN1, AXIN1, CAPN10, ZSWIM4, PPP1R12C, PRKD2, BICRA, MARK2, DOT1L,
ARFGAP1, RFX1, CEP164, ABCA7, TRAPPC14, WHRN, LRRC56, MUS81, INPPL1, PTPN23, LRSAM1, MAP7D1, BRD1, SCRIB, ARHGEF1, FZR1, PPP6R2, GAK, DENND4B, CPSF1, MTSS2, AGAP3, SBF1, EML3, TRMT1,
RP11-793H13.10, ULK1, GRIPAP1, DGKQ, SLC4A3, USP20, NFKB2, DHX34, GCN1, KLHL17, ARHGEF11, PPP6R1, MED25, NCOR2, HGS, TOP3B, RAI1, FBRS, DCAF15, INF2, MAMDC4, GRK2, FHIP2B, CCDC61, STK11IP,
MIGA2, SEC16A, ZNF783, STK11, CACTIN, PACS2, NDOR1, RCE1, PKD1, PITPNM1, IRF3, INTS1, ZFYVE27, ZNF276, STARD3, TUBGCP6, EBF4, TRPC4AP, KAT2A, PLCG1, TRAF4, PRR12, PLXNA3, MED15, MINK1,
MAST2, CEP170B, AC093838.4, BRF1, TMEM175, PCSK4, FBRSL1, RNF44, GBF1, MAP2K7, FBXL6, CBX8, NFKBID, CEP131, TENT4A, CNTROB, ANO8, CHTF18, SUGP1, ANKRD13B, PIDD1, LRP5L, SSBP4, TAFAZZIN, MEX3D,
USP35, LENG8, MYO9B, PNKP, PLEKHM2, PLXNA1, ZNF316, MED12, VPS16, ZNF646, GLI4, AUP1, CDK11A, ZNF865, CNOT3, DHX38, ZDHHC8, GGA1, SMARCA4, ZMIZ2, GRIN3B, SCNN1D, ADM5, MAP3K10, RHOT2,
MIDEAS, TRIM11, LDB1, ADCK5, ARHGAP39, GIT1, MTA1, SLC75A1, BRD4, PIP5K1C, TSNARE1, DMPK, CRTC2, ATXN7L2, GTF2IRD1, NLGN2, WASH7P, CACNB3, RP11-274B21.3, PPRC1, PPP2R3B, SRRT, ARRDC1, OGFR, GGA3,
LCAT, PRKRIP1, LMF2, ADCY3, PLEKHH3, PHF2, IDUA, SETD1B, MAFG, AKAP8L, KIFC2, TMEM86B, RABEP2, FBF1, TAF4, CACNB1, SRF, RHBDF1, PBX4, SUPT5H, EP400, LSM14B, BRAT1, SH3GL1P3, SLC9A8,
FHOD1, CBARP, ADGRL1, TJAP1, MBD6, PCED1A, ZNF517, CC2D1B, SYNGAP1, KLC2, PNPLA6, KMT2B, TSC2, DVL1, CAPN15, PPIL2, ADAMTS13, ACIN1, RALGDS, PI4KAP2, KDM4B, UNK, STX1A, WASH2P, CHD3,
HSF1, SYVN1, PRICKLE3, CCDC9, RP4-669L17.8, RP11-958N24.1, TMEM94, LZTR1, BRPF1, RANBP10, RNPEPL1, LPAR2, PI4KA, NPDC1, ZNF414, SCX, SCYL1, WASH6P, RRBP1, INO80, AKAP17A, PCIF1, SPPL2B, NPEPL1, CROCC,
TNRC18, ANKRD11, THOC6, TAF1C, IGHMBP2, USP36, ZNF324, KDM6B, DAGLB, SIRT7, AP1G2, MAP3K14, RBCK1, YJU2B, ATXN2L, MED26, WIZ, AP5Z1, FAAP100, HCFC1, FAM53B, SAXO4, U2AF2, ATN1, LPCAT4
